# chronic myeloid leukemia

Organism: Mus musculus
Source: Rat Genome Database disease ontology annotations
Evidence codes: IAGP association of genotype and phenotype; IEP expression pattern; IMP mutant phenotype; ISO sequence orthology

A myeloid leukemia that is characterized by over production of white blood cells.

Genes annotated directly (56):
- Abcb1a (ATP-binding cassette, sub-family B member 1A): susceptibility, ISO PMID:26250462 | treatment, ISO PMID:24581936
- Abcc2 (ATP-binding cassette, sub-family C member 2): treatment, ISO PMID:25060527
- Abcg2 (ATP binding cassette subfamily G member 2 (Junior blood group)): susceptibility, ISO PMID:26250462 | treatment, ISO PMID:24123600; ISO PMID:24581936
- Abl1 (Abl proto-oncogene 1, non-receptor tyrosine kinase): ISO from OMIM; ISO PMID:12067277; ISO from ClinVar PMID:20841568; 1 more | susceptibility, ISO PMID:3021820 | treatment, ISO PMID:21481795; ISO PMID:23289634
- Ace (angiotensin I converting enzyme): ISO PMID:19761684
- Agt (angiotensinogen): ISO PMID:19761684
- Akt1 (Akt serine/threonine kinase 1): ISO PMID:17900686
- Asxl1 (ASXL transcriptional regulator 1): ISO from ClinVar PMID:36068610
- Bcl2l1 (BCL2-like 1): ISO PMID:20728382
- Bcr (BCR activator of RhoGEF and GTPase): ISO from OMIM; ISO PMID:12067277; ISO PMID:1362728; 1 more | disease progression, ISO PMID:2683759; ISO PMID:7683349 | susceptibility, ISO PMID:3101769 | treatment, ISO PMID:12613514
- Casp6 (caspase 6): treatment, ISO PMID:31952546
- Cd36 (CD36 molecule): ISO PMID:8555064
- Cd40 (CD40 antigen): ISO PMID:16527350
- Cdkn1b (cyclin dependent kinase inhibitor 1B): ISO PMID:20200561
- Cdkn2a (cyclin dependent kinase inhibitor 2A): treatment, ISO PMID:16533530
- Chek2 (checkpoint kinase 2): ISO from ClinVar PMID:10617473
- Crkl (Crk like proto-oncogene, adaptor protein): ISO PMID:17900686
- Cyp1a1 (cytochrome P450, family 1, subfamily a, polypeptide 1): treatment, ISO PMID:26464823
- Cyp3a13 (cytochrome P450, family 3, subfamily a, polypeptide 13): susceptibility, ISO PMID:21039054 | treatment, ISO PMID:19584153
- Dnmt1 (DNA methyltransferase 1): disease progression, ISO PMID:11222358
- Dnmt3a (DNA methyltransferase 3A): disease progression, ISO PMID:11222358
- Dnmt3b (DNA methyltransferase 3B): disease progression, ISO PMID:11222358
- E2f1 (E2F transcription factor 1): ISO PMID:26460262
- Ercc2 (excision repair cross-complementing rodent repair deficiency, complementation group 2): ISO PMID:24955348; ISO PMID:25311495
- Ezh2 (enhancer of zeste 2 polycomb repressive complex 2 subunit): ISO PMID:27070757
- Fas (Fas cell surface death receptor): susceptibility, ISO PMID:26563376
- Fasl (Fas ligand): susceptibility, ISO PMID:26563376
- Fcgr3 (Fc receptor, IgG, low affinity III): ISO PMID:8632671
- Fgfr3 (fibroblast growth factor receptor 3): ISO PMID:14562121
- Gab2 (growth factor receptor bound protein 2-associated protein 2): disease progression, ISO PMID:22858987
- H2-Aa (histocompatibility 2, class II antigen A, alpha): ISO PMID:17893434 | onset, ISO PMID:17387388
- H2-Ab1 (histocompatibility 2, class II antigen A, beta 1): ISO PMID:17893434
- Hes1 (hes family bHLH transcription factor 1): ISO PMID:19861684
- Hmox1 (heme oxygenase 1): IEP PMID:22139798
- Ikzf1 (IKAROS family zinc finger 1): ISO from ClinVar
- Il10 (interleukin 10): treatment, ISO PMID:20305143
- Il1b (interleukin 1 beta): severity, ISO PMID:7949186
- Il1rn (interleukin 1 receptor antagonist): severity, ISO PMID:7949186
- Kras (Kras proto-oncogene, GTPase): ISO from ClinVar PMID:11668624
- Mdm2 (MDM2 proto-oncogene): onset, ISO PMID:23818300
- Mir150 (microRNA 150): ISO PMID:21501493
- Mlf1 (myeloid leukemia factor 1): ISO PMID:15659732
- Mthfr (methylenetetrahydrofolate reductase): ISO PMID:17156840
- Npm1 (nucleophosmin 1): ISO PMID:15659732
- Nqo1 (NAD(P)H dehydrogenase, quinone 1): ISO PMID:16235982
- Pecam1 (platelet/endothelial cell adhesion molecule 1): ISO PMID:16521495
- Pramex1 (PRAME like, X-linked 1): ISO PMID:20838376
- Smad4 (SMAD family member 4): ISO PMID:29951173
- Srsf1 (serine and arginine-rich splicing factor 1): ISO PMID:23228155
- Stat5a (signal transducer and activator of transcription 5A): ISO PMID:31952546 | disease progression, IMP PMID:16522816 | treatment, ISO PMID:31952546
- Tert (telomerase reverse transcriptase): ISO PMID:15068898
- Tgfb1 (transforming growth factor, beta 1): ISO PMID:29951173
- Trp53 (transformation related protein 53): ISO from ClinVar PMID:12826609
- Usp15 (ubiquitin specific peptidase 15): ISO PMID:31952546
- Vegfa (vascular endothelial growth factor A): susceptibility, ISO PMID:19141860
- Xrcc1 (X-ray repair complementing 1): susceptibility, ISO PMID:26250462

Genes annotated directly: IAGP from MouseDO (4):
- Chordc1 (cysteine and histidine rich domain containing 1)
- Ncstn (nicastrin)
- Sh2b3 (SH2B adaptor protein 3)
- Sipa1 (signal-induced proliferation associated gene 1)

Shown not to apply (1):
- Gpx1 (glutathione peroxidase 1): no association, ISO PMID:25436036

Further genes annotated to more specific terms (24):
Aicda, Alox5, Birc5, Bmal1, Bmi1, Ca9, Cry1, Cry2, Ercc1, Esr2, Gfi1, Gfi1b, Gstp1, Hmmr, Hspa5, Ifna2, Irf8, Mapk14, Per1, Per2, Per3, Prtn3, Tcn2, Wt1

Identifier: DOID:8552
Synonyms: chronic granulocytic leukaemia; chronic granulocytic leukemia; chronic granulocytic leukemias; chronic myelocytic leukemia; chronic myelocytic leukemias; chronic myelogenous leukaemia
Parent terms: is a myeloid neoplasm; is a myeloid leukemia
Child terms with annotated genes: familial chronic myelocytic leukemia-like syndrome (1); chronic myelogenous leukemia, BCR-ABL1 positive (20); Myeloid Leukemia, Accelerated Phase (2); Blast Crisis (6); Myeloid Leukemia, Chronic-Phase (6)
